Organism: Bos taurus
Source: Gene Ontology annotations
Aspect: biological process
Evidence codes: IEA electronic annotation; ISS sequence or structural similarity

Genes annotated directly (2):
- MEF2C (myocyte enhancer factor 2C): involved in, ISS
- TMEM53 (transmembrane protein 53): involved in, ISS

Genes annotated directly: involved in, IEA (14):
- KREMEN2 (kringle containing transmembrane protein 2)
- SMAD7 (SMAD family member 7)
- LRP4 (LDL receptor related protein 4)
- CHSY1 (chondroitin sulfate synthase 1)
- DLK1 (delta like non-canonical Notch ligand 1)
- BMP3 (bone morphogenetic protein 3)
- NOTCH1 (notch receptor 1)
- SOX9 (SRY-box transcription factor 9)
- GDF10 (growth differentiation factor 10)
- SMAD2 (SMAD family member 2)
- HIF1A (hypoxia inducible factor 1 subunit alpha)
- ACVR1B (activin A receptor type 1B)
- SMAD3 (SMAD family member 3)
- A0AAF6ZDH4

Further genes annotated to more specific terms (6):
AHSG, FGF23, GREM1, PTK2B, RFLNB, SRGN

GO term: negative regulation of ossification
Any process that stops, prevents, or reduces the frequency, rate or extent of ossification, the formation of bone or of a bony substance or the conversion of fibrous tissue or of cartilage into bone or a bony substance.
Identifier: GO:0030279
Synonyms: down regulation of ossification; down-regulation of ossification; downregulation of ossification; negative regulation of bone biosynthesis; negative regulation of bone formation
Parent terms: is a regulation of ossification; is a negative regulation of multicellular organismal process
Regulates: negatively regulates ossification
Child terms with annotated genes: negative regulation of bone mineralization (6)
